Disease: Leg Ulcer
Species: Rattus norvegicus
Database: Rat Genome Database disease ontology annotations
Description: Ulceration of the skin and underlying structures of the lower extremity. About 90% of the cases are due to venous insufficiency (VARICOSE ULCER), 5% to arterial disease, and the remaining 5% to other causes.
Identifier: DOID:9001347
Synonyms: Leg Ulcers
Parent terms: is a ulcer of lower limbs
Child terms with annotated genes: Varicose Ulcer (5); Foot Ulcer (20)
Evidence codes: ISO sequence orthology

Genes annotated directly (1):
- Fgfr2 (fibroblast growth factor receptor 2): ISO PMID:15854058

Further genes annotated to more specific terms (24):
Hspa1a, Plat, Mir17, Esr2, Ager, Adipoq, Hfe, Mbl2, Mir210, Mmp9, H19, Crp, Notch1, Mir21, Hspa1b, Hif1a, Tlr4, Il15, Itgam, Cxcl10, Lepr, Ptx3, Gja1, Igf1
